Organism: Mus musculus
Source: Gene Ontology annotations
Aspect: cellular component
Evidence codes: IBA biological aspect of ancestor; IEA electronic annotation; ISO sequence orthology

Genes annotated directly (4):
- Cabin1 (calcineurin binding protein 1): part of, IEA; ISO
- Hira (histone cell cycle regulator): part of, IBA; IEA; ISO
- Ubn1 (ubinuclein 1): part of, IEA; ISO
- Ubn2 (ubinuclein 2): part of, IEA; ISO

GO term: HIR complex
A protein complex proposed to be involved in replication-independent nucleosome assembly, by promoting histone deposition onto DNA. For example, in Saccharomyces, the complex contains Hir1p, Hir2p, Hir3p, and Hpc2p.
Identifier: GO:0000417
Synonyms: HIRA complex
Parent terms: is a protein-containing complex
